negative regulation of cell communication
Xenopus tropicalis, Gene Ontology annotations

Any process that decreases the frequency, rate or extent of cell communication. Cell communication is the process that mediates interactions between a cell and its surroundings. Encompasses interactions such as signaling or attachment between one cell and another cell, between a cell and an extracellular matrix, or between a cell and any other aspect of its environment.

Identifier: GO:0010648
Parent terms: is a regulation of cell communication; is a negative regulation of cellular process
Regulates: negatively regulates cell communication
Child terms with annotated genes: negative regulation of signal transduction (346); negative regulation of hormone secretion (4); negative regulation of synaptic transmission (5)
Aspect: biological process
Further genes annotated only to more specific terms: 355
Evidence codes: IEA electronic annotation

Genes annotated directly (1):
- pten (phosphatase and tensin homolog): acts upstream of or within, IEA
